Gene list: TG(20:3n6/22:2(13Z,16Z)/20:4(5Z,8Z,11Z,14Z))
Species: Homo sapiens
Database: Harmonizome dataset HMDB Metabolites of Enzymes
Link: http://www.hmdb.ca/metabolites/HMDB53894
Set type: metabolite
Association: protein-metabolite associations by manual literature curation
Measurement: association by literature curation

Genes (34):
- APOA1 (apolipoprotein A1)
- APOA4 (apolipoprotein A4)
- APOA5 (apolipoprotein A5)
- APOB (apolipoprotein B)
- APOC3 (apolipoprotein C3)
- APOE (apolipoprotein E)
- CD36 (CD36 molecule (CD36 blood group))
- CEL (carboxyl ester lipase)
- CES1 (carboxylesterase 1)
- CETP (cholesteryl ester transfer protein)
- CPT1A (carnitine palmitoyltransferase 1A)
- CPT1B (carnitine palmitoyltransferase 1B)
- CPT2 (carnitine palmitoyltransferase 2)
- DGAT1 (diacylglycerol O-acyltransferase 1)
- DGAT2 (diacylglycerol O-acyltransferase 2)
- LIPA (lipase A, lysosomal acid type)
- LIPC (lipase C, hepatic type)
- LIPE (lipase E, hormone sensitive type)
- LIPF (lipase F, gastric type)
- LIPG (lipase G, endothelial type)
- LPL (lipoprotein lipase)
- MGLL (monoglyceride lipase)
- MOGAT1 (monoacylglycerol O-acyltransferase 1)
- MOGAT2 (monoacylglycerol O-acyltransferase 2)
- MOGAT3 (monoacylglycerol O-acyltransferase 3)
- MTTP (microsomal triglyceride transfer protein)
- P4HB (prolyl 4-hydroxylase subunit beta)
- PLB1 (phospholipase B1)
- PNLIP (pancreatic lipase)
- PNLIPRP1 (pancreatic lipase related protein 1)
- PNLIPRP2 (pancreatic lipase related protein 2 (gene/pseudogene))
- PNPLA3 (patatin like domain 3, 1-acylglycerol-3-phosphate O-acyltransferase)
- PNPLA4 (patatin like domain 4, phospholipase and triacylglycerol lipase)
- SLC27A1 (solute carrier family 27 member 1)
